Stat5a
Mus musculus (genes given as human orthologs), Harmonizome dataset JASPAR Predicted Mouse Transcription Factor Targets 2025

signal transducer and activator of transcription 5A. The protein encoded by this gene is a member of the STAT family of transcription factors. In response to cytokines and growth factors, STAT family members are phosphorylated by the receptor associated kinases, and then form homo- or heterodimers that translocate to the cell nucleus where they act as transcription activators. This protein is activated by, and mediates the responses of many cell ligands, such as IL2, IL3, IL7 GM-CSF, erythropoietin, thrombopoietin, and different growth hormones. Activation of this protein in myeloma and lymphoma associated with a TEL/JAK2 gene fusion is independent of cell stimulus and has been shown to be essential for tumorigenesis. The mouse counterpart of this gene is found to induce the expression of BCL2L1/BCL-X(L), which suggests the antiapoptotic function of this gene in cells. Alternatively spliced transcript variants have been found for this gene. [provided by RefSeq, Dec 2013] (NCBI Entrez Gene Database, 6776)

Link: https://ncbi.nlm.nih.gov/gene/20850
Set type: transcription factor
Association: target gene-transcription factor associations predicted using known transcription factor binding site motifs
Measurement: association by computational motif search

Genes (2500):
SYCP3 PRAMEF7 VN1R5 SPIN2B EIF1AY DEFA6 PRL OR5B3 OR4C15 MAGEA10 ZNF429 OR5P2 SSX4B TAS2R14 OR2AG2 OR8G5 MRGPRX1 KLK1 ALYREF ZNF34 OR4A16 CLDN34 OR8K3 GZMB CD209
SERPINA3 OR4B1 IFNA7 NAT8 PCDHB5 OAS1 KRTAP4-5 FAM9B PRSS2 KLRC1 HSD3B1 SERPINB9 S100A9 H2AL3 CYP3A5 CSTA OR5H15 FBXW12 OR8H3 OR2H1 OR2T5 OR5AN1 SPOP MSANTD5 OR14C36
CES1 ZNF724 RDH16 RNASE3 KRTAP10-11 OR51V1 KRTAP4-3 OR2AK2 SLCO1A2 REG1B MAGEB6 LOC107987479 OR7G1 OR4C46 POTEA CDC5L SERPINB6 UGT1A7 TCL1B TRIM5 ZNF845 SPATA31F1 TCP10L SERPINA1 H2BC13
TAS2R10 VN1R4 KLRB1 OR2A1 GSTM1 H4C15 OR10A3 HAVCR1 OR4X2 OR8B12 ERMARD C1R GBP6 CLEC4C SIRPB1 MMP1 AKR1B10 CYP4F12 OR14A2 OR10Q1 SLC22A9 SERPINB3 SENP2 OR10H2 DYNLT2
SND1 TAS2R46 CHIA IRGM SPAM1 OR5AC2 GSDMC SEMG2 OR6C1 ZNF780A OR7A17 OR4F17 SLC38A1 OR5K2 OR5T2 VWA5A LY6S ZNF233 OR4D10 TIGD4 RABEP2 AADACL4 TSPAN31 CES2 FPR2
CWC22 OR10AG1 ADAM20 CEP164 MS4A6A ANKRD37 OR3A1 OR4C11 CYP2A7 ACOT1 KPNA2 CRISP3 PCDHA4 PNKD MINDY4 OR51F1 OR1N1 GPR158 NANOS2 HNRNPC SPDYE21 GAL3ST3 PPY LRRC37A2 TRIM43B
DLC1 OR11H4 PDZD2 LCE5A HAO2 MRPL40 PMEL OR5K3 PPP1R2B PLSCR1 SEPSECS CLEC2D H2BC4 PROSER3 HSPB6 SECTM1 CD200R1 IL11RA AP3S2 RIPOR1 CIZ1 RNASE1 GIMD1 ARHGAP36 APOL3
PPP4R3C NMI CSN1S1 SFI1 RBMXL1 CCL23 COASY CARS2 GDPD4 RAMAC SERPINB1 CCL8 UGT1A6 KRTAP13-3 TCEAL6 TTLL1 SPINK9 OR2Y1 OR6C70 GSDMA CATSPER1 CRKL ABT1 OR7E24 OR4C6
OR4C45 STYX CCL27 KIR2DL4 ATG4A PDCD7 CATSPERZ FAM180A PLAC1 TEX13B SLC48A1 FER1L5 CCL21 PMEPA1 CPA5 OR5T3 IFIH1 OR10AD1 SLC2A4 RIMBP2 OR8D1 OR9I1 ZNF45 KCNAB1 TMPRSS11A
SFT2D2 POU3F3 TEDDM1 CLEC1B C5 RASL11A GPR180 TEX13D TMEM59 IBA57 TMT1A TAS2R13 ECI2 HMGB4 DDX59-AS1 LEFTY1 GPBAR1 CMC1 HKDC1 TRAPPC13 SHLD3 GBP4 SLC28A2 KIAA0825 SLF1
FFAR3 HMGA1 CCDC71L NSD3 ACOD1 ZKSCAN4 NLRP4 BPNT1 CCR1 OR8K5 VIPAS39 CATSPERG ATP2B4 RHOBTB1 MMP13 C1S EFHB KMT2D ING3 NIF3L1 BTBD18 GRB14 SERPINA10 EIF4A3 ABCB1
OR10G9 RLIG1 SERPINB7 GSTM2 CCM2 TCP11L2 OR52R1 ZNF383 HDAC4 ZNF775 SLC8A1 SCG2 KIAA2013 PRDX5 LRIG1 OR8B3 CNOT6 CTAG1B EIF3J LRRC55 PHF11 MPZ RNASEH1 OCSTAMP FEM1C
CRB1 COX7A2 SLC6A19 PHYHIP ZNF354A DSC3 DNAH11 REC114 CR1 RGN OR14J1 GABRA6 HOMEZ P2RY14 A2M RNF7 REG1A KHDC1L CA6 TINAGL1 DORIP1 EXOSC4 LRRC41 UQCRH CDCA7
CCDC93 OSR1 SAR1B SEC24A ZNF598 LYN GAREM1 SPATA31G1 CKMT2 NECTIN4 SELENOP NBDY SERPINB10 MX1 KANSL1 TATDN3 SLTM PDZD9 DDC HRH2 BHMT TNFAIP1 IFT20 OR4E1 CTSG
HSD17B4 LDLR ZNF317 ERH CABS1 CALD1 ENTPD4 TTI2 ADAM32 IL6 RAB33B OR7G2 OR7D4 OR4C12 MS4A5 OR9K2 JKAMP CHAF1A ANKRD35 FMO4 PSME2 TXLNB SEZ6L GHSR THEM5
CBR1 OR2AP1 OR5P3 ZNF510 CEL CEACAM20 CD226 ZNF274 BCL6 IFT56 TENM4 MGARP CFAP210 MRPL30 CNGA4 SLC51B NEK10 GFI1B POM121L12 TMEM45A SGK3 NUDT11 ITIH4 PRPS1L1 CDC25B
COPS2 PLA2G4F TMEM59L SOCS3 CKM GKN1 TMEM174 UNC13C WFDC12 CREB3L4 PRAF2 DEFB132 BMP15 STMND1 SLC44A3 EIF4EBP1 PARD3 UCMA PIPOX PNISR RABGGTB ZNF770 KRTAP4-1 FES TAAR1
PGBD1 H2AP TRMU HOMER3 AS3MT RNASE7 PPP1R2C TEKT5 FCAMR PCOLCE URAD MNS1 FHOD1 FAM111A XKR8 HMX2 BCL11B COL9A2 MRPL33 KLK4 BRMS1L TAF7 GPATCH4 HOXB1 RIOX1
CCDC167 MPEG1 B3GNT4 SMPD4 KNL1 SLC15A5 CDH12 ENDOU NDUFB11 PEMT LMNB1 TDO2 QRFPR TRPM3 CCNH PTPRG NDUFA3 TP53RK CPNE2 LYST AHSA1 OTUD6A PCDHGA2 DPEP2 SLC26A3
ZSWIM9 BLZF1 NID1 TMEM74B FOXN3 CDY2A DIS3 OR5D14 DNAL1 LILRB5 EXOC2 FMR1 OR56A3 ENOX1 BUB1B RANGAP1 CATSPERE NEDD4L TMEM14A SELENOT CDHR3 MRPS34 AOC1 CLCN7 ATOH1
ZPLD1 SLC4A2 CNOT6L DNAAF3 AMTN KISS1 METTL16 TMEM204 PHYHD1 APH1B KLHL31 CHCHD4 SLC15A2 ESS2 SCN4B OR10A4 CRYGS GLS2 NCOA3 CSTF2 CHGB GLIPR1L1 CST3 POLR3E STK24
R3HCC1L GATA1 SNRPA PRM2 COX14 KBTBD11 MPLKIP QRFP DHX34 ACTMAP PABPC3 SCN10A ADAMTS17 NHLRC1 NME9 PLP1 FBF1 LRCOL1 MOGAT2 FER ZP3 RHEBL1 RNF32 ARID1A RBMY1D
MRPL39 FGD1 PDCL2 DHRS7 CSRP1 PRIM1 ZFP42 LDHAL6B KCNH8 NOX4 GC RBMS2 AQP12B ZC3H7B PRR15 TMED5 MISP3 RNF144B MAPRE2 AIFM1 FERD3L ENTPD2 CLEC5A SPON2 COX5B
PAFAH2 PIWIL4 MTERF4 MMACHC RXFP4 AHRR PZP SPINK8 DENND4A PSMA5 DCTN4 LRRIQ1 GORAB SPMIP5 GZF1 VWA5B2 SAMD13 OR5D3 CLDN9 RUVBL2 RNASE12 TARS2 ANTXRL SCGB3A1 MAGEB2
CCDC71 CLDN16 ASCL4 CBX3 HAUS1 TMPRSS13 TMEM35B UBXN6 MPPE1 ANKAR LCN10 MEAK7 GNRH1 RPL35 POT1 SYCE1L SRSF1 WDHD1 SOCS4 LAPTM5 CSF2RB TACR1 ZNF395 TTF2 TEFM
ATG13 JPT2 ERCC5 SERPINA12 CDC14A CROCC2 RECQL5 FIGNL1 LARGE2 DEGS1 VPS41 HPGD SUMO2 AGR3 GEMIN6 HNF1A TPSB2 HP1BP3 GPR55 SYT4 KLHL21 SALL4 ANXA11 DECR2 ARL4D
SPNS1 DAPP1 OR10X1 OR2B11 GPNMB OCIAD2 EGFL7 NRBF2 APOC2 RNF43 KLKB1 SMIM35 PGAP1 KDELR2 SOX4 SPPL2A POLRMT CD207 SLC4A5 CALML5 PCDHB12 SLC38A9 TCF20 PIKFYVE YAE1
COPS8 AFAP1L2 IFT22 VSIG2 ZYG11A PTGES2 BRINP3 ALAS2 OR5K4 OR4L1 TLR1 AGK NFATC3 EPHB6 GPR65 CBX5 GNB1L CA10 GPKOW SDHAF3 ANKRD16 MMAB CYTIP BCL2L14 CACYBP
RBM17 CD3E MICU3 PCDHA9 IL33 CFAP221 SNX20 SOX1 SMIM30 OR52N5 LRRC49 MDN1 MAML3 GAPDH OR2B6 SPATA17 OR52B2 RIPPLY1 H2AB2 FUNDC2 OR52A5 TSSC4 CD96 PCDHB13 NXF3
NUP43 CCDC70 MLH3 TNK1 STAT5A CDH17 BCL2A1 OR4C16 SAP30BP ZIC3 TGDS WNT16 ZSWIM4 GRM5 ZNF217 TMUB1 DCLK1 CD36 KRTAP3-3 SERPINA7 OR5AL1 ERICH6B MAGOHB SOAT2 PLEKHM3
AGPS FCGR2C EIF4A2 PPP6C SOCS6 OR56A4 KCNS2 SULT1C4 OR51B4 MST1R TTLL7 RSPRY1 DPPA3 SULT2A1 YIPF6 TMEM179B SDSL CCDC125 CISD3 DNAJC5 THOC2 PLSCR5 MYOC TRIM6-TRIM34 FBXL12
PCDHB4 CYCS TAGAP GOT1L1 VWC2 RGS3 UBP1 CCR6 PHOSPHO2 THSD4 CD276 PIBF1 GUCA2B MBD1 MAP9 MAP4K2 SEC11C ZFP92 GDPD1 MS4A4E PLA2G3 SLC30A2 OTUD1 SELENBP1 ZNF286A
HERC4 SH3D19 ZNF266 GALR2 CYP2J2 OXA1L PEX26 SNAPC5 UXT KCNA1 TIFA MOG TULP2 COQ3 GPR4 SPATA1 LRP12 ASPM SNF8 CYLC1 IZUMO1 OR1Q1 MIPEP WDR4 NDUFV3
CLEC6A CUBN CMA1 APEX2 PDCL SFMBT1 MAB21L3 POLR1D PEX19 DCX TGIF2LY NFILZ ELAPOR2 CLDN17 AKAP9 PATL1 ZAP70 KNG1 ATP13A1 IRF2 GABRQ PSMB7 CD19 PABPC4L KCNK6
SERINC4 MALL HOXB4 TM6SF1 NPAS1 SLC19A1 TRIM22 GP1BB NPRL3 MDH1 WDPCP OR1N2 TYW2 PLA2G2A TRAPPC11 NAT10 CD3D AKIP1 DENND2B PPP1R21 AGXT AMER1 ZBTB39 PSMA2 MRPL32
CFAP65 RIMKLB ZNF239 MAPRE3 FTCD ADCK1 SYT12 WDR31 SCPEP1 PCDHGA12 SAA4 SERPINB8 GLT8D2 ERC2 EXOC1 UTP23 VHL NAA80 NXNL1 MIEN1 CD40LG CCL2 GCDH NISCH CHIC1
PDPK1 ATG16L2 NSMF MYRF MIGA2 NKX2-6 KLHDC9 FBXW9 USP6NL ACACB KCNA4 ICOS H2BC14 POU2AF2 GADL1 EHMT2 TMEM119 PCDHA1 COPS4 HYAL2 PHB1 LNX2 GAD1 GDPD2 NLRP12
GGTLC1 PRR23B METAP2 IRF1 HLA-DMB REC8 DDX49 COPE RNASE13 CYYR1 RARS2 ORC3 NPPC DCSTAMP CTNND2 ANGEL2 GATM SLC60A2 TRIM23 GSTP1 RHAG PSMA3 SLAMF1 KCNMB3 CCNT1
SPMIP11 NMRAL1 EPB41L3 SP140 ZNF747 RNF2 ADH1B CADM1 GPRC6A FSIP2 MARCHF1 SLC71A2 LINGO2 MRPL24 MRPL34 EDN2 N4BP2L2 LPA VRK3 ERCC3 CDKL3 ECT2L ATP6V0E2 BPIFA3 NOX3
RNASEH2C RPH3AL RINT1 RDH14 SYNE1 STRIT1 CD46 ADAT3 MRPS27 OR51G1 ZFR2 PPIL3 SMLR1 LGALS3 OGFRL1 BZW1 IVD PIGT CKAP2 GREP1 ADAM29 BBS4 DSCAM DCAF1 SFXN4
DEDD CCDC66 IL17F PRDX1 CRYM ENO1 NEDD8 TFDP2 GPRIN1 PSMA6 TRMO HSPA9 SKAP1 ALDH9A1 ACTG2 MCCC2 FBP1 GABRG1 FZR1 TGM3 GYS2 PCDHGB5 HEATR3 DHDDS LARS1
NUPR1 TOGARAM1 SLC22A3 UTP15 ANKRA2 SLC13A4 KLC3 TESC CCDC90B CERS1 SLC25A15 TFR2 ERCC1 GNAT1 PTK6 ZNF148 RTL8C MAN2C1 MRPS5 ZNF2 HCAR3 PIK3R4 PLEKHG1 PLA2G4A PRICKLE2
SMDT1 NAGA PHETA2 SPECC1 PRM3 SACK1G RHBDD1 CNBD1 XRCC1 PINLYP CYP7A1 TIMP3 SLIT3 CNPY2 LOC112694756 CEPT1 DRAM2 LHX4 LOC124905743 SYNRG MFSD2B NWD2 MICAL2 PTPN3 TMEM69
CD163L1 DEFB103B HID1 GNG5B CXCR4 SAXO1 OPN5 HFE CHODL CCR5 NKX1-2 OR8J3 NHLH1 GATA2 REXO4 RASGRP4 ADGRL3 TMEM184B PPP1R27 ELFN1 ZNF394 RAB44 CFP CCDC157 SF3A1
VRK1 PLCH1 SEC61G PARP1 EXOC6 FAM81A NEUROG3 POGLUT1 KLF17 IPO8 TRUB2 TMEM225 NRL GNAO1 DLEC1 RNASET2 ADAM28 DNAJC1 CAPN10 ERAL1 GALK1 USP48 SLC4A9 GDI1 CEP15
KLK12 ICAM1 ACKR3 APMAP PEX7 CDA NR1I3 APBA3 MRPL54 KCNT2 MAP7 SLC25A45 LIPT1 IKZF1 STON1 IZUMO2 MCM3 RRH HCRT UFD1 TMEM61 ZCCHC10 DYNC2I2 CGRRF1 OR52E5
MEI4 ATP6V0D1 ATP1A4 VMO1 PRSS23 ENPP5 OGN CHST4 SLC25A23 OR5M8 CD8A TMEM273 CD300LD BBS1 C1QTNF3 GGPS1 MAPK8IP1 CYP19A1 FSTL5 TSC22D4 SSTR4 LHX8 OLIG2 PDK3 TMX2
CTSO PRXL2A DCLRE1C KLF14 ERLN OR9Q1 FAM167B FAAP20 RAMP2 SCN3A CMBL FANCI OXNAD1 CCDC178 IRF2BP1 H1-1 MYDGF CYFIP2 COMMD4 DUSP9 CEBPD IQCJ CORO1A ALOX5AP PKD2L2
SYPL2 M6PR MARCKS INCENP PNMA5 TRMT112 TECR MMP27 GPANK1 CDK5 IHO1 CNOT2 TAAR8 GTF2F2 MAGEL2 PIGG CORIN PI15 LAIR1 GARIN1B RHOQ LIFR TERF2IP ZFP1 KARS1
TALDO1 MED12 PITPNB PUM2 TXN2 KDM4C IFNAR2 SELPLG TASP1 DDA1 OPRL1 GPX8 TACC1 TUBGCP3 KCNK2 NIPAL2 SPOCK3 TACR3 FRMPD4 HINT3 ILKAP HOXB2 PI16 CXXC5 CETN2
NSDHL HSD17B12 OR56B1 HOXD11 MAP2K6 ENPP3 CTR9 SPTSSB SNX16 EML4 HOXB3 TEX261 CBR3 GABRP PPP1CA IPCEF1 OSGIN2 SLC35E2B TMEM248 SASS6 PAK1IP1 PGC DCAF12 OR5AR1 XIAP
GPR108 OR4D6 CAPN6 ATP8B4 TARP UGGT1 SH2D2A SLC68A1 OR56B2 POLR2F BRF2 AP1S1 UBL7 IL12A WNT8A CCDC169 TRADD FBXL8 CDK19 SGCE RTL1 ZNF212 PUS10 HSCB KIF2C
KLHDC7A CHST10 POLH XPO5 EPHA6 PALM2AKAP2 VPS53 ATP6V1G3 TLCD3A PCDH10 GATA3 A3GALT2 TMEM232 ARPP19 ZFP3 PRNP FAM13A TUBB NRBP1 USP9Y ADGRG7 AFAP1 CCDC87 CCS RRAD
BRIX1 GPM6A RTTN TANGO2 ARVCF TTLL10 EDRF1 G6PC3 PABPC4 KLHL24 CLK4 DNAH12 ACTRT3 COPZ2 ZNF24 PDE10A MORC2 DNAJC5G NARS2 TMPRSS4 BMAL1 AGTPBP1 NAA35 PRMT5 SLC6A15
NPR2 LOXHD1 PKIA RYR1 AIFM2 CNTN6 PEX16 TTC9B AMBRA1 HARBI1 CDKL5 LAG3 AFM FREM3 CNTN2 SSTR1 NFIB DEFB105B PTER OR5D18 NEK6 PCDHA11 SYNE2 SPPL2B LSM7
RHBDL1 FBXL5 CFAP70 CYP27B1 TESMIN GLTP MTBP CA13 SPI1 ENTPD6 BTN3A1 WLS FAM50A PXT1 OR8D2 MSS51 ASXL1 TRIM50 ENTPD1 TCTN3 CDK16 MYEF2 LRRN1 ACSM3 GPHB5
FAM131C HNRNPA2B1 EFCAB7 SCYL3 TEX101 BECN2 LRRC46 PLEKHA5 LSMEM2 DCDC2 GLP2R UCP3 DMGDH METTL9 PHPT1 CXCR2 PDE4C CCER2 ZKSCAN2 PSMD10 CSTB RHBDL3 MICU1 NUDT16 CXCL9
ELF5 SCHIP1 NATD1 RAB36 SCNN1B ALDOC CBLN2 KRT12 MSH6 ST6GAL2 GPR34 HOXA7 RANBP6 COQ8A CLEC10A TRPM5 KLK10 HSPB1 ARMH3 MRGPRG ZNF202 CNBP ZCCHC7 ZSCAN25 MTFR2
ADH7 FBLN7 C8B DYNLL1 BCL9 SESN1 CEP57L1 NHSL1 NODAL XXYLT1 ASDURF TMCO5A STRIP2 TPH2 CYP4F8 PTGDR ATP5F1A SENP6 RBM5 CACNB3 AATF OR6S1 UGT2A3 CHMP2B LPGAT1
BRIP1 CCL11 SRPX2 CNDP1 INKA2 TREX1 POFUT3 CALU GRIA1 C5AR2 OTUD3 POGLUT2 AOX1 CFAP97 WDR55 GBP2 TMEM39A ALPK1 PPA1 ATP10A CYB561D1 SLC29A3 DNAJC16 SDHC ATP13A4
TIMM10B TIMM8A PLOD3 RNF151 RPS2 OOSP2 MYCN ELAPOR1 OR5F1 CDK5RAP3 STX19 CH25H POLR1H EXOG GPR52 ACSL6 DNAJC3 UBD LRIG3 NRM CAMKV ADORA2A TAF1B IRF3 FAM181B
ANKRD53 OPN1MW3 ECI1 SLPI ID2 SLC6A9 GTF2H1 HPS5 MFAP3L MITF COL6A5 RMDN3 TAFA3 CCDC28B SNAP23 SRMS WDFY4 CC2D1B PMAIP1 USP32 FTSJ3 PSMC5 PKD1L2 SCAMP5 NUP35
SLFN12L POF1B CNMD VDAC2 IFRD2 TLE2 CSF1R DMTF1 IVNS1ABP HTR3A TTC21B TANK SLC67A2 SCIMP RPE65 GTF3C3 H2BC15 PYCR2 TOP6BL LONRF3 GARIN4 PRR14L FCHSD2 ZNF623 NXF2
CALN1 DYNLT1 RAB42 AREG CHDH IL17RB PSENEN OLFML1 RPH3A AIPL1 OR6C6 COL4A6 NPC2 PGK2 MRPL42 WARS2 ETF1 IBSP SF3B1 SBSN PCDHB11 CRYGB ZNF329 NRSN1 TMEM147
GPR18 TMEM89 PALM3 WDR45B SUCNR1 TLK2 SPINT4 IGLON5 SLC27A6 CYLC2 TAPBPL NLRP1 PARG TIMM23B CNEP1R1 SLC6A13 FAM90A19 MMP28 CBFB LTBP3 DHX32 PTCHD3 TAAR2 PTGDS PI4KB
AARS2 JADE1 SLC4A1AP CD48 FCER1G CARD6 MYH8 CASK SREK1IP1 MED6 LY9 SUPT20HL2 BARD1 DEFB128 SPIDR TMEM161A SOAT1 DNAJC10 ADAM17 ABITRAM ANXA10 CMC2 CENPN WTAP SEC61B
TAFA1 PCP4L1 PHGDH NSUN5 TREM1 SLURP1 XCL1 PCTP IL1R1 TLN2 CSMD2 SHPRH RPP40 ENPP2 CC2D1A LYSMD3 NCAPG MAP3K8 MAMDC2 YARS2 TMCC3 CHD9NB GANC TMEM87A MEGF10
LRG1 MPPED2 FBH1 LYPLA1 JPH2 CLNS1A TAF6L COMMD8 CDKN2A ZNF354B GLRX MAGEB5 GABRR1 C4A AP2B1 PEDS1 HMBS ZNF740 EFCAB13 HBA2 TWSG1 COLQ ADIPOQ CYP2E1 SPAG8
LHCGR OVOL3 MPG NPHS2 GRHL3 ADCY8 IDH1 CRIPTO3 ZNF711 FAM236B AKR1E2 CKMT1B SLU7 TAC4 MMP7 FIBP TUB CTC1 MINDY1 TLCD5 EFCAB9 CSPP1 TP53 HEPHL1 PCDHB9
WDR24 COQ2 CCM2L RPLP1 RIMBP3C NSMCE4A OR6C2 FLAD1 TMEM115 PCNX4 NPVF THRA FPGS CALCA RBM8A ANO1 OR4C3 TAL1 SPAST FAM216B CEP295 MBNL1 BTG4 CPA4 SRP72
ACRV1 DYNC2H1 DCUN1D5 KLHDC4 RAET1E DUSP22 CDH8 EIF2D MGAT4D ALDH1B1 TANC1 DOCK9 CSNK1G3 SMPDL3A TNKS2 MPHOSPH10 CRYBG1 EXTL3 H2BW1 KCNN4 IL3 MTHFD2L ZNF426 SEPHS1 TMC2
SH2D1B OR51B6 BOLA3 PCLO SAP130 RORA ZW10 SPATS2 CP CES4A JAK1 OR56B4 OR10S1 GRINA LIPM CYP2F1 TES NUP214 OR13H1 FANCL NLRX1 FILIP1 PSD4 TIPE2 GNPTAB
DRAM1 PARP10 MCTS1 OSR2 NOBOX OR6K3 RAB3C RSPH10B CDC23 GNL2 LZTS1 SEC23B CYB5R1 CDCA3 USP5 PSME3IP1 DEFB4B ARHGEF6 SNX8 ZMYND10 RAB29 LYZL2 HECTD1 LAMTOR3 H1-2
TCHH USP44 NXT2 BAG1 PWWP2A NEK7 TMC3 PRKCSH MPST NAALAD2 CD300LF ACAA1 OR2T1 NDP UNC93A CD81 KLHL30 OR6C68 ATP5MGL OR2W1 IL20 DNAAF6 DKK4 HAMP PSMD3
LPP SYMPK SPAG6 GOLGA7 PSMD4 ATP1B4 KIAA0513 IGBP1 EFCAB10 CNTLN GFRAL CISH PLPP6 TMEM71 NNMT OAZ2 TMEM167A MITD1 H2BC11 ELOVL1 KRABD1 TTC4 XRCC4 THUMPD2 OR2T7
SPTBN2 MMP2 NICOL1 ZNF248 GRIA2 DLG5 TMEM72 ARL2BP GPR39 GLTPD2 NFKBID CD6 KLF1 F9 MOGAT1 HSD17B14 POLL DPCD CALML4 FARSB NSMCE2 WASHC5 OR4D11 PPFIA2 GP2
MSMB ARL5B GPN1 ITGA11 PYM1 TMCO2 TIMD4 TMEM270 GNG5 CFAP95 CDCA4 ETV6 NQO2 TRPV3 PFKFB2 XKR9 FHIP1B PLAC8L1 NUTM1 ZIK1 RPAIN CCDC124 FOSB BCAP31 CASQ2
GLB1L3 RAP2C WDR74 SLC26A7 CCN4 SACK1C FAM174A ZNHIT3 CITED4 TNFSF8 ALDH1A3 PRRC2C CDHR5 FAM50B YY1AP1 LRRC25 TMEM82 TRIM54 CPSF4L SLC61A1 ASIC5 ARLN SLC25A31 CSTF3 ERBIN
HVCN1 DCPS FCGRT GGA2 FAM20A UBE3D ACCSL AGER EEF1AKMT1 DAND5 WDR20 ALS2CL DUSP5 MRPL53 ZNF454 COMMD7 NCMAP LAMTOR4 CILP2 GSG1L2 OGFR MYBPC3 PIM2 TMEM205 CCDC159
CD2AP FKBPL SIGIRR GATA6 STAM ARID3A RRN3 PLPPR5 NOP53 PRICKLE3 PLEKHS1 SLC6A1 TAF13 RSBN1 SCG5 IMPDH2 TYMS PDE11A ZNG1F PRKCH EOLA2 H2AX CCDC182 KCNA7 TREML2
PLEKHA3 MASP2 DYRK2 NRP1 ATP6V0A4 ODF2L PLA2G4D FRAT1 PXMP2 POLG2 METTL26 KLHL6 ALDH18A1 PROK1 MS4A18 RASAL3 BORCS6 SPEF2 RUNDC1 PKD1L3 ERBB2 IL10RB SCAF1 CROT CALR
OVCH2 STEAP4 NRIP2 B2M OR51L1 PYCR1 TSGA13 STEAP3 PRRG2 PPP2R5B PCDHA8 MYO16 NCF2 MFAP1 SLC30A8 CNTRL SPAG16 PXDN ADGRF4 PARL CIMAP2 LPO ALG8 SF1 HOOK2
PPP4C GPA33 MOXD1 ZNF384 NDUFAF1 PFKP ABHD4 HSP90B1 DAD1 KLHL28 STX2 PIGM CLPP SBNO1 TBCEL FAM3D SIAH1 ENY2 SH3TC2 B4GALNT1 RTF2 NFATC4 HACE1 CCDC34 ADSL
ATP1A2 IL34 CNBD2 MCC SPINK1 RNFT2 HSDL2 SMC4 LAMA4 ALDOB DLST PROX2 TNS1 FKBP7 OXCT1 COL8A2 DNMT3L TTC28 DENND11 LIN28A ALPP NAALADL2 EIF4E1B HCRTR1 VTA1
IL2RA NEIL3 RFC2 FANCA SEMA5A PON2 NKG7 WNT3 ADGRG6 FGF16 NCAPH NIBAN1 UTRN UCHL3 TMEM220 MPHOSPH8 NAP1L3 STX6 ERBB4 ZNF250 FAM237B CLDND2 OMD COX15 CUTC
GALNT5 PSMB6 MRPL35 TNFAIP6 SPMIP10 MAP3K6 ATP6V0A1 TGFBRAP1 CCDC85B SIRT4 LCMT2 TMEM43 TNFRSF19 DHX35 PHF8 SHROOM2 TSPAN32 OR2D3 MS4A2 RPGR MDFIC PRIMA1 WAC ZMPSTE24 OR10Z1
GOLT1A NOP58 OR2J2 OR10A2 MBD3L1 LYPD3 PLAAT1 MROH7 SLITRK5 GRB10 TIMM13 TMEM209 SSMEM1 TXNDC17 DUSP28 WDR83OS GALE PAX4 COPS3 VPS45 CPEB4 TNFRSF11A TMEM86B PDIA4 STEAP2
ELAVL4 KRTAP8-1 PSMC2 DNAJC2 TNFRSF1B HHIPL1 SLC39A8 ITM2A SYNE4 SLC22A15 SV2B PDZK1IP1 ARHGAP9 NIPSNAP3A SLC27A1 GTPBP3 VANGL2 CCDC18 DNAJC13 STN1 ADAM9 CFB GLIS2 OR9G4 SPTY2D1
DIMT1 ZP2 RNASE6 CCDC191 GRIK5 CREB3L2 NDEL1 FBXO16 LCE7A ATP11C ACTN3 F3 ZSCAN2 VPS37B PDE6A DHRS2 IFIT2 DUT AKAP6 KATNB1 SCAMP4 QPCT SLC9A4 SIGLECL1 DOK2
NELFB NFXL1 F13B PCDHGA8 SLC17A9 LRRC52 LDOC1 HSBP1L1 TRH MYO3B PLA1A GPRC5B B9D1 SNAI2 ADAMTSL2 ARMC8 CYP2S1 FBXL4 KLHL23 LMTK3 TTLL9 ENSA OR52M1 CREB3L1 LRRC61
ZNF892 FAM3B CFAP157 USPL1 RWDD4 KLHL42 MYBPH SLC9C1 TMEM126B NUSAP1 FTL SLC52A3 LGALS7B ARHGEF11 QPRT SERGEF BMP6 NALCN HGD DNAJB7 IFT70B PSMC6 MS4A12 PARVG IL22RA2
ZNF462 HEMK2 NDN ADORA2B EDNRA SMCO2 DIABLO FLT3LG KDM6B HAX1 CDH26 NXN EGR3 ERCC6 ESRP1 OR5M11 GMPR2 CCZ1B DGKB MAOB AHNAK TXNRD1 DEK OR6X1 NTSR2
ARPC5 WDR19 POLK H2BC5 AURKC TM4SF4 CLNK DPH3 FABP2 EFCAB14 IMPDH1 LRRN4 FBXL14 DYTN ARHGEF2 RPS7 FAN1 MEIS2 ENG FKBP9 KLHDC8B PNPLA3 CIB1 SLC25A29 CDC6
ZNF878 ELOB CFI KCTD15 CTXND1 WBP2NL OR5B21 MDC1 STC1 ATP13A3 CRYBA4 PIGH BAIAP2 GTSF1 GPS2 B4GALT6 PRKAG1 RPP38 RAD54L2 NLRP10 OR1A2 SPACA7 FOXL2 INF2 PCDHA3
TSACC CCT3 OR51G2 TBCB TM4SF19 CCN2 ZNF639 MEIOC GRXCR2 ZSWIM2 RRS1 SMIM26 RPS19BP1 COQ8B SMIM22 CLEC9A FGFR1OP2 OVCA2 PTRH2 KCP MAPT CLDN25 RGS18 CXCL14 CTSF
MATN4 BGLAP PLK4 IDUA CD79B LRRC8C-DT SNORC TADA1 CREBRF CA2 MYADM PRKCG SARS2 PMIS2 ARTN LITAFD ATP6V0E1 SEC22A CACNG8 ANAPC16 SIGLEC16 TRIM24 TMEM184C NALF1 MEF2C
BST2 SLBP ATG12 TRIM15 GTF2E2 CCN6 QDPR PNPLA6 TXNRD3 SLC24A1 GSTZ1 CACNA2D3 RXFP1 GPM6B MYBPC1 RBM19 KLF12 PIAS2 OR6N2 TEKT4 APH1A PERM1 TASL RPUSD4 SIRAL1
CST9L ARHGAP10 DTNA DMAP1 NUDT7 SH3GL1 GASK1A KIF5C SKA2 CD69 KIAA1549L OTOG RIGI UNC13D PTN CRB2 FOXG1 EHHADH SLITRK1 APOD STMN2 CIITA ADGRF5 KLHL26 ADAM18
PIGP ANKEF1 RIOK3 ZUP1 FCHSD1 GIMAP8 HOXA10 PLD2 RPP25L HNF4G LTBP4 MRPS18A MEP1B CPLX1 OR52H1 SERPINA9 TMOD3 OR6C76 PTBP2 ALG13 CERS6 TEX19 HSD17B1 BCO1 BRCA2
RTCA TMEM260 ENO3 ERO1B FUNDC1 CACNA1F SMAGP PCBD1 TOX2 IFT43 EEPD1 GEMIN2 TET1 SMPD1 PLGRKT CD274 ACOT9 PEAK1 NOAZFP PRP4K ASZ1 CCDC59 ITGA2B HSD3B7 THBS3
